# loop of Henle development (GO:0072070)

Organism: Mus musculus
Source: miEAA, GO Annotations indirect mature

microRNAs (12):
mmu-miR-199b-3p mmu-miR-124-3p mmu-miR-124-5p mmu-miR-34c-5p mmu-miR-34b-5p mmu-miR-34a-3p mmu-miR-16-5p mmu-miR-181a-5p mmu-miR-34a-5p mmu-miR-26a-5p mmu-miR-1958 mmu-miR-1929-5p
